# PURG (purine rich element binding protein G)

Organism: Homo sapiens
Source: ChEA3 tissue library, hematopoietic
Content: genes co-expressed with the factor in samples of this tissue

Co-expressed genes (300):
NDUFB9P3, TRBV24OR9-2, RP11-521C10.1, SEPTIN7P3, CYCSP2, NUTF2P8, RPS24P14, RP11-747H12.7, KLHL31, SGSM2, EIF5P1, RAB4B-EGLN2, RPL35AP4, KCTD10, GPRASP2, RP11-457K10.2, TMEM238L, RP11-302K17.3, RPL7P36, PCBP2P3, PSMD14, SEPTIN7P2, RP11-829H16.1, AC005014.5, RPL7P53,
IFT43, RP11-342L8.2, RP11-578O24.2, GPR75-ASB3, ATP8A2, CALM2P1, RPS10P2, RP11-15J10.1, UIMC1, TDRD15, MAP9, RP11-232L2.1, CFTRP1, AC091813.2, IGBP1, CICP1, LYZL1, OR6J1, HNRNPDLP2, RP11-1152B5.1, RP11-104G3.2, GTF3AP6, HMGA1P5, LCE6A, ATP13A5,
AC130464.1, NKAPP1, SAMD7, FTLP17, BTF3P4, CYP4F60P, OR2AS1P, OR5BB1P, EPS8L2, MTND6P15, RP11-21C4.4, RP11-294C11.1, RP11-436P7.2, ZNF575, OR4K3, AC012075.1, RP11-702L6.1, RP11-451O13.1, DHRS7, RP11-483E23.3, IMPACT, PIP5K1P2, TCEAL4, LHFPL7, NCBP3,
RPL35AP21, FAM227B, DHX34, C10orf88, VN1R53P, PIP5K1P1, RPS3AP54, RP11-8J23.1, SLC38A8, GDF5-AS1, RP11-301G19.2, AC007383.6, HSD3B2, AC009517.2, IGBP1P4, EIF1P5, RPS27P14, POP5, PLPPR5, RP5-1136G2.1, C1orf94, RTL5, TMCO5B, SLC7A4, MMP21,
LGI3, RPL7P33, EBNA1BP2, RP1, RPL7P37, HOXA3, RP11-303G3.9, RP5-1108M17.5, DRD5P1, RP11-506B6.7, TAS2R8, HEPHL1, GPR149, SNAP91, BEX4, RP11-16E18.1, TCEA1P3, RTBDN, TMPRSS11CP, MTCO1P18, CGREF1, ZNF573, PCDHGA9, MYOZ2, XXBAC-B33L19.15,
DRD1, SPDL1, SFTPC, KCNU1, ATP2B3, RP11-79E3.1, TMEM185AP1, RPL31P1, KRT18P54, FGF19, RP11-829H16.2, AC006539.6, AC007679.1, RP11-382B18.5, FDPSP1, PDCL3P3, SMC1B, AC110615.1, PRSS12, ASPHD2, AC079781.7, IGHJ2P, SYTL5, RP3-461P17.6, RPL7P61,
HSPB9, RPL23P4, TMEM161BP1, AC068533.7, STMN2, PRAP1, CCDC50, MYCN, SLC25A6P2, HAND2, ADAMTS9, NEFL, NRCAM, CNTFR, ZNF639, PHYHIPL, RP11-403P14.1, ZNF807P, RGS5, MAB21L1, MARCHF11, MAP2, RP11-308D16.2, CH17-140K24.5, SLC18A3,
INA, TFAP2B, DUX4L16, NEFM, RPL7P26, L1CAM, GPR50, FBXW4, DDC, TRIM67, VGLL4, HHLA1, ANKS6, ELAVL4, FAM163B, CPLX2, RP11-53I6.1, ADAMTS19, PHF21B, TLX2, TBX3, RMND1, PCDHA8, MAGEH1, PDGFD,
HMX1, MAB21L2, OR2D2, PHOX2A, VIP, PLEKHA6, KIF5C, SHC3, THRAP3P1, GFAP, LGR5, ANAPC4, ZNF395, C2orf76, TH, CRBN, TAGLN3, NDUFB10, PRPH, FAM153B, CHGA, HRH3, RP11-489M13.3, GRIA2, NSG2,
GAP43, RP11-674I16.1, CDK5R2, TPBGL, MEX3A, NMNAT2, ATP1B3, ST8SIA2, RP11-608O8.2, KTN1, CELF3, HERC3, SYNPO2, RP4-604A21.1, METTL25, CLVS2, NR1D1, HOXC5, IGSF9B, RPL7P43, SCG2, SLITRK6, DQX1, IFT74, TRMT13,
FABP6, PCDHB6, FAM167A, SRRM3, CTC-756D1.1, SCGN, CASP14, PLCXD2, CTD-2666L21.3, SYN2, TUB, RPL12P30, RITA1, IGHJ3, BIN2P2, KLHL33, OR13Z2P, PCDHA12, INSM2, VGF, DPYSL4, ODAM, TSPAN18, RPL29P3, GNAO1,
RPL7P48, SCRT2, TUBB2B, SDHAF3, PDF, CHST8, ZNG1B, MICOS10P2, RP3-393P12.1, DGKI, CACNG7, HOOK2, AC009336.19, RIMS4, PHOX2B, HR, NACAD, PCDHB4, RGR, RPL6P7, RPL24P4, UNC5B, C1QL4, TBX2, DOK4
